Organism: Homo sapiens
Source: Harmonizome dataset ENCODE Transcription Factor Targets (part 2 of 2)
Set type: transcription factor
Association: target gene-transcription factor associations by binding of transcription factor near transcription start site of gene
Measurement: transcription factor DNA-binding by ChIP-seq

Genes, continued:
MIR4531, MIR4659A, MIR4659B, MIR4687, MIR4707, MIR4734, MIR4736, MIR4738, MIR4741, MIR4754, MIR4781, MIR484, MIR548F1, MIR564, MIR570, MIR611, MIR615, MIR623, MIR632, MIR636, MIR638, MIR639, MIR663A, MIR760, MIR762,
MIRLET7I, MITD1, MKLN1, MLH1, MLLT10P1, MLLT11, MLX, MMAA, MMAB, MMADHC, MMS19, MNDA, MNT, MOB2, MOCS3, MON1A, MORC2, MORF4L2, MOSPD3, MPDU1, MPHOSPH10, MPND, MPPE1, MPV17, MRM1,
MRPL15, MRPL17, MRPL18, MRPL2, MRPL27, MRPL3, MRPL30, MRPL34, MRPL36, MRPL4, MRPL41, MRPL44, MRPL47, MRPL48, MRPL51, MRPL53, MRPL58, MRPS15, MRPS18A, MRPS18C, MRPS2, MRPS27, MRPS28, MRPS30, MRPS35,
MRRF, MRS2, MRTFA, MS4A1, MSH2, MSX2, MT2A, MTAP, MTCH1, MTCH2, MTDH, MTERF1, MTERF3, MTFP1, MTFR1, MTHFD1, MTHFD2, MTHFR, MTM1, MTMR12, MTMR2, MTMR9, MTRFR, MVD, MVK,
MVP, MXD1, MYB, MYBBP1A, MYBPC2, MYCBP2, MYD88, MYDGF, MYL12A, MYL6B, MYLK4, MYO16, MYO9A, MZB1, N4BP1, N4BP2L1, N4BP2L2, NAA15, NAA38, NAA40, NAA50, NABP2, NACA, NACC1, NAGK,
NAGLU, NAGPA, NAGS, NAIF1, NANP, NAPA, NAPEPLD, NAPRT, NAPSB, NARF, NATD1, NBN, NBPF1, NCAPD2, NCAPG2, NCF2, NCLN, NCOA2, NCOA3, NCOA4, NCOA6, NCOA7, NCOR1, NCR2, NCRUPAR,
NDC1, NDE1, NDUFA12, NDUFA5, NDUFA7, NDUFA9, NDUFAB1, NDUFAF3, NDUFAF4, NDUFAF5, NDUFB5, NDUFC1, NDUFS1, NDUFS5, NDUFS6, NDUFV2, NEAT1, NECAP1, NEMF, NEMP1, NEMP2, NEU1, NEURL2, NFAT5, NFATC3,
NFE2L1, NFE2L2, NFKBIB, NFKBIE, NFKBIZ, NFRKB, NFX1, NFXL1, NFYA, NHLRC1, NHLRC2, NID1, NIF3L1, NIPA2, NIPBL, NIPSNAP3B, NIT1, NLE1, NLK, NME1, NME1-NME2, NME2, NME7, NMRAL1, NMT1,
NNT, NOC3L, NOCT, NOD2, NOL10, NOL12, NOL6, NOL7, NOL8, NOP10, NOP16, NOP56, NOSIP, NPC1, NPL, NPLOC4, NPM1, NPM2, NPTN, NPTX1, NPY4R, NQO1, NR1D1, NR1D2, NR1H3,
NR2C2, NR6A1, NRAS, NRBF2, NRDC, NSA2, NSMCE2, NSMCE3, NSUN2, NSUN6, NT5DC1, NT5DC2, NTHL1, NTMT1, NTRK1, NUB1, NUCLEOLIN, NUDCD2, NUDCD3, NUDT17, NUDT18, NUDT2, NUDT9, NUFIP2, NUMA1,
NUMB, NUMBL, NUP107, NUP153, NUP188, NUP210, NUP42, NUP58, NUP62, NUS1, NUSAP1, NXT2, OARD1, OAS2, ODAD1, ODAD3, ODC1, OGA, OGDH, OGDHL, OGFOD2, OGG1, OGT, OIP5, OIP5-AS1,
OLMALINC, OPA3, OR1D2, OR2A14, OR2AK2, OR2B11, OR2T6, ORAI1, ORAI2, ORC4, ORC6, ORMDL2, OSBP, OSBPL2, OSBPL8, OSER1, OSGEP, OSGEPL1, OSM, OSTM1, OTUD1, OTUD3, OTUD5, OTUD7B, OVCA2,
OXNAD1, P2RY1, P2RY8, P4HTM, PABIR1, PABPC1, PABPN1, PACC1, PACRGL, PAFAH2, PAK1, PAK1IP1, PAK6, PALB2, PALD1, PANK1, PANK3, PANX1, PANX2, PARD6A, PARK7, PARP14, PARP15, PARP16, PARP2,
PARP6, PARS2, PATL1, PAXIP1, PBRM1, PBX3, PBXIP1, PC, PCCB, PCDHGB7, PCED1A, PCED1B, PCF11, PCGEM1, PCGF5, PCIF1, PCK2, PCM1, PCNA, PCNA-AS1, PCNX3, PCNX4, PCOTH, PCYOX1L, PDAP1,
PDCD4, PDCD5, PDCD6, PDCD6IP, PDE12, PDE4DIP, PDE6D, PDK2, PDP1, PDPR, PEAK1, PELI3, PEPD, PER2, PES1, PET117, PEX26, PEX3, PEX39, PEX5, PEX7, PFDN1, PFDN2, PFKFB2, PFKL,
PFN1, PGAP1, PGBD4, PGP, PGPEP1, PGRMC2, PHC3, PHF20, PHF20L1, PHF5A, PHKB, PHKG2, PHTF2, PHYHIP, PI4KA, PIAS2, PIAS4, PIBF1, PICALM, PICK1, PIERCE1, PIGL, PIGP, PIGS, PIGT,
PIGV, PIH1D1, PIK3AP1, PIK3CG, PIK3R2, PIK3R3, PIKFYVE, PIM2, PINK1, PINX1, PIP4K2C, PIP4P1, PIP5K1A, PIR, PIR-FIGF, PITHD1, PKD2L2, PKN2, PKNOX1, PLA2G12A, PLA2G4C, PLA2G6, PLAG1, PLAGL1, PLBD2,
PLCG2, PLD1, PLD3, PLD6, PLEKHB2, PLEKHF2, PLEKHG2, PLEKHH3, PLEKHJ1, PLIN2, PLS3, PLXDC1, PMF1, PMF1-BGLAP, PMFBP1, PMM2, PMVK, PNISR, PNKP, PNPLA7, PNPO, POC1A, POC1B, POC1B-GALNT4, POFUT3,
POGK, POGLUT1, POLDIP2, POLDIP3, POLE3, POLG, POLG2, POLI, POLR1B, POLR1C, POLR1D, POLR1G, POLR1H, POLR2G, POLR2I, POLR3A, POLR3E, POLR3GL, POP1, POU6F1, PPA1, PPAN, PPAN-P2RY11, PPBPP2, PPCDC,
PPCS, PPFIBP2, PPIF, PPIH, PPIL3, PPIL4, PPOX, PPP1R12B, PPP1R12C, PPP1R13L, PPP1R15A, PPP1R27, PPP1R3D, PPP1R3E, PPP1R8, PPP1R9B, PPP2R3C, PPP2R5A, PPP3R1, PPP4R3B, PPP6R3, PPWD1, PRAF2, PRDM2, PRDX1,
PRDX5, PRDX6, PRELID1, PRIM2, PRKAA1, PRKAB1, PRKAR1B, PRKCSH, PRKDC, PRMT3, PRMT5, PRORP, PRPF19, PRPF3, PRPF31, PRPF39, PRPF4, PRPF40B, PRPF6, PRPSAP1, PRPSAP2, PRR11, PRR14L, PRRC2C, PRRG2,
PRUNE1, PRXL2C, PSAP, PSEN1, PSMA3-AS1, PSMA5, PSMB10, PSMB2, PSMB3, PSMB4, PSMB5, PSMB8, PSMC1, PSMC2, PSMC3, PSMC4, PSMD11, PSMD13, PSMD3, PSMD4, PSMD6, PSMD9, PSME3, PSME3IP1, PSME4,
PSTK, PTBP1, PTCD2, PTDSS1, PTEN, PTGES2, PTGES3, PTGR3, PTMA, PTMS, PTP4A1, PTPDC1, PTPN2, PTPN22, PTPN23, PTPRF, PTPRS, PUM3, PUS1, PWP1, PXT1, PYCR2, PYY, QKI, QNG1,
QRICH1, QSOX2, QTRT1, R3HDM1, RAB11B, RAB12, RAB14, RAB1A, RAB21, RAB24, RAB28, RAB29, RAB30, RAB33B, RAB35, RAB3A, RAB3GAP2, RAB42, RAB5A, RAB5B, RAB5C, RAB7A, RAB8A, RABEP1, RABEP2,
RABGAP1L, RABL3, RAC2, RAD17, RAD23A, RAD50, RAD51AP1, RAD51B, RAD51D, RAD51L3-RFFL, RAD54L2, RAD9A, RAD9B, RAET1K, RAI1, RALA, RANBP9, RANGAP1, RANGRF, RAP2A, RAPGEF6, RASAL3, RASGRP4, RASSF3, RB1CC1,
RBBP4, RBBP5, RBBP6, RBBP8, RBIS, RBKS, RBM14, RBM14-RBM4, RBM15, RBM15B, RBM18, RBM19, RBM23, RBM26, RBM26-AS1, RBM39, RBM42, RBM4B, RBM6, RBM8A, RBMXL1, RBX1, RC3H2, RCAN1, RCBTB1,
RCC1, RCC1L, RCCD1, RCHY1, RCSD1, RDH11, RDX, RELB, RELL1, REPIN1, REPS1, RETREG2, REV1, REV3L, REXO2, RFESD, RFX1, RFX5, RGL1, RGL2, RGS1, RHBDD3, RHEBL1, RHEX, RHNO1,
RHOH, RIC1, RIDA, RIMOC1, RIOK2, RIOK3, RIPK2, RITA1, RLF, RLIG1, RMC1, RMDN3, RMI2, RMND1, RMP64, RMRP, RNASEH1, RNASEK, RNASEK-C17orf49, RNF114, RNF13, RNF139, RNF14, RNF145, RNF146,
RNF167, RNF181, RNF185, RNF19B, RNF34, RNF40, RNF43, RNF44, RNF7, RNF8, RNFT2, RNH1, RNMT, RNPC3, RNU11, RNU12, RNU6ATAC, ROCK1P1, ROCK2, ROM1, RP2, RPA1, RPE, RPF2, RPIA,
RPL13, RPL13A, RPL13AP5, RPL17, RPL17-C18orf32, RPL19, RPL21, RPL21P28, RPL22L1, RPL23, RPL27, RPL29, RPL36AL, RPL37, RPL41, RPL5, RPL6, RPL7L1, RPLP0, RPN1, RPP25, RPP25L, RPPH1, RPRD1B, RPS11,
RPS15, RPS2, RPS27, RPS28, RPS29, RPS5, RPS6KA5, RPS6KC1, RPS9, RPUSD3, RPUSD4, RRAGB, RRAGC, RRAGD, RRAS, RREB1, RRM1, RRP1, RRP12, RRP1B, RSBN1, RSF1, RSPH14, RSPH6A, RSPRY1,
RSRC2, RTCB, RTF1, RUNX1, RUNX3, RUSC1-AS1, S100A6, S100PBP, SACK1G, SAE1, SAMD1, SAMD10, SAMM50, SAMSN1, SARM1, SARNP, SARS1, SART3, SASH3, SC5D, SCAF1, SCAF11, SCAMP2, SCAMP3, SCAMP4,
SCAND2P, SCARB1, SCARNA13, SCARNA16, SCFD2, SCGB1C1, SCLT1, SCLY, SCNM1, SCO2, SCPEP1, SCYL1, SCYL3, SDCCAG8, SDE2, SDF4, SDHB, SDHC, SDR39U1, SEC11C, SEC14L1, SEC22B, SEC23IP, SEC24D, SEC61A1,
SEC61B, SEC61G, SECISBP2, SEL1L3, SELENOH, SELENOI, SELENOS, SELENOW, SELPLG, SEMA3G, SENP2, SENP7, SEPHS2, SEPTIN2, SEPTIN7P2, SERBP1, SERF2-C15ORF63, SERP1, SESN1, SESTD1, SET, SETD6, SETDB1, SETDB2, SETMAR,
SF3A2, SF3B1, SF3B4, SF3B6, SFMBT2, SFR1, SFXN4, SGF29, SGMS1, SGO1, SGSM2, SGTA, SH2B3, SH3BGRL, SH3GL1, SHBG, SHF, SHFL, SHMT1, SHOC2, SHPK, SHTN1, SIAH2, SIDT1, SIGLEC17P,
SIK3, SINHCAF, SIRAL1, SIRT1, SIRT2, SIRT3, SIRT6, SKA2, SKAP1, SKAP2, SKIC3, SKIL, SLAIN2, SLAMF7, SLAMF9, SLC15A3, SLC16A1, SLC16A13, SLC17A9, SLC19A2, SLC20A1, SLC25A10, SLC25A11, SLC25A13, SLC25A19,
SLC25A25, SLC25A27, SLC25A28, SLC25A3, SLC25A32, SLC25A33, SLC25A36, SLC25A38, SLC25A39, SLC25A4, SLC25A40, SLC25A46, SLC25A51, SLC25A6, SLC26A1, SLC26A2, SLC29A1, SLC2A3, SLC2A8, SLC31A1, SLC31A2, SLC33A1, SLC35A4, SLC35A5, SLC35B2,
SLC35C1, SLC35D1, SLC35D4, SLC35E3, SLC35F6, SLC35H1, SLC36A1, SLC36A4, SLC37A3, SLC38A1, SLC38A2, SLC38A7, SLC39A1, SLC39A10, SLC39A11, SLC39A2, SLC39A8, SLC3A2, SLC49A4, SLC5A11, SLC60A2, SLC61A1, SLC66A1, SLC6A6, SLC7A11,
SLC9A1, SLC9A8, SLC9B1, SLMAP, SLX4, SMAD5, SMAD7, SMARCAD1, SMC3, SMCR8, SMIM20, SMIM26, SMNDC1, SMYD4, SNAP29, SNAPC3, SNHG1, SNHG10, SNHG12, SNHG15, SNHG20, SNHG29, SNHG3, SNHG8, SNHG9,
SNIP1, SNORA13, SNORA14B, SNORA16A, SNORA21, SNORA24, SNORA26, SNORA37, SNORA44, SNORA49, SNORA50C, SNORA61, SNORA64, SNORA78, SNORA80B, SNORA9, SNORD104, SNORD105, SNORD110, SNORD126, SNORD12C, SNORD21, SNORD25, SNORD26, SNORD27,
SNORD28, SNORD29, SNORD35B, SNORD49A, SNORD49B, SNORD52, SNORD56B, SNORD58A, SNORD58B, SNORD58C, SNORD59A, SNORD68, SNORD72, SNORD74, SNORD75, SNORD76, SNORD77, SNRNP200, SNRNP48, SNRPA, SNRPC, SNRPD1, SNRPD2P2, SNRPE, SNRPG,
SNX1, SNX13, SNX14, SNX16, SNX17, SNX2, SNX30, SNX5, SNX8, SOCS4, SOCS5, SOD1, SOD2, SON, SP100, SPAG16, SPAG9, SPATA17, SPATA2L, SPATA31F2P, SPCS2, SPCS3, SPDL1, SPG11, SPG21,
SPIB, SPIN4, SPNS1, SPOCD1, SPOP, SPPL2B, SPPL3, SPRED1, SPRING1, SPRTN, SPRYD3, SPRYD4, SPTA1, SRBD1, SRD5A1, SREK1, SREK1IP1, SRF, SRGN, SRM, SRP9, SRPRA, SRRD, SRRM1, SRSF10,
SRSF2, SRSF3, SRSF6, SSH2, SSR1, SSR3, ST3GAL5, ST3GAL6, ST7-AS1, ST7-OT4, ST7L, STAG1, STAG3, STAM2, STAP1, STARD3NL, STARD7, STAT1, STAT2, STAT6, STAU2, STEEP1, STIM1, STIP1, STK11IP,
STK17B, STK25, STK33, STK35, STK4, STK40, STMN1, STRBP, STRIP1, STRN, STT3A, STT3B, STUM, STX11, STX2, STX4, STX6, STX7, STX8, STXBP3, SUB1, SUFU, SUGP2, SUMF1, SUMO3,
SUN1, SUOX, SUPT16H, SUPV3L1, SUV39H2, SVIP, SWAP70, SWI5, SWSAP1, SWT1, SYF2, SYK, SYMPK, SYNGAP1, SYNGR3, SYNJ2, SYNRG, SYS1, SYS1-DBNDD2, SYVN1, TACC3, TADA1, TADA2B, TADA3, TAF1,
TAF12, TAF15, TAF1D, TAF6L, TAF7, TAF8, TAF9, TALDO1, TANGO2, TANGO6, TAPT1, TARS2, TASP1, TATDN2, TBC1D10B, TBC1D15, TBC1D17, TBC1D19, TBC1D20, TBC1D23, TBC1D32, TBC1D5, TBC1D9, TBCB, TBCCD1,
TBCEL, TBK1, TBX6, TCEAL1, TCEANC, TCEANC2, TCERG1, TCF25, TCN2, TCP1, TDG, TDP1, TECR, TELO2, TEN1, TEN1-CDK3, TENT4A, TENT4B, TESK2, TEX10, TEX19, TFAM, TFB1M, TFPT, TGFBRAP1,
TGIF2LX, TGS1, THADA, THAP5, THAP6, THAP8, THNSL1, THOC5, THOC6, THOP1, THRAP3, THUMPD2, THYN1, TIA1, TIAL1, TIGD4, TIGD5, TIGD6, TIMELESS, TIMM10, TIMM13, TIMM21, TIMM29, TIMM44, TIMM8A,
TIMM9, TIMMDC1, TIMP1, TIPE1, TLCD3B, TLCD5, TLE3, TLE6, TLR1, TLR3, TLR6, TM4SF19, TM4SF19-DYNLT2B, TM9SF2, TM9SF4, TMBIM4, TMED1, TMED10, TMED5, TMEM102, TMEM106B, TMEM106C, TMEM109, TMEM116, TMEM126A,
TMEM126B, TMEM127, TMEM131, TMEM140, TMEM150A, TMEM165, TMEM167B, TMEM170A, TMEM170B, TMEM185B, TMEM186, TMEM192, TMEM221, TMEM232, TMEM243, TMEM248, TMEM258, TMEM259, TMEM267, TMEM273, TMEM33, TMEM39A, TMEM42, TMEM52, TMEM59,
TMEM60, TMEM62, TMEM68, TMEM80, TMEM87B, TMEM91, TMF1, TMOD2, TMPO, TMX1, TMX4, TNFAIP3, TNFRSF10B, TNFRSF14, TNFRSF17, TNFRSF1A, TNFSF10, TNFSF9, TNIP1, TNK2, TNKS2, TNPO2, TOB2, TOGARAM1, TOM1,
TOM1L2, TOMM20, TOP1, TOP2A, TOP2B, TOP3A, TOPBP1, TOPORS, TOR1AIP1, TOR3A, TP53, TP53BP1, TP53BP2, TP53INP1, TP53RK, TPD52L2, TPP1, TPP2, TRA2A, TRAF3, TRAF3IP2, TRAF3IP2-AS1, TRAFD1, TRAPPC10, TRAPPC2L,
TRAPPC5, TRAPPC6A, TRAPPC8, TREM1, TREX1, TRIB1, TRIM11, TRIM25, TRIM37, TRIM5, TRIM59, TRIM63, TRIM65, TRIP6, TRIR, TRMO, TRMT1, TRMT10C, TRMT112, TRMT1L, TRMT6, TRMT61A, TRMT61B, TRNAU1AP, TRPC4AP,
TRPM7, TRPS1, TRPV2, TRPV3, TRRAP, TRUB2, TSC1, TSC2, TSEN15, TSEN2, TSGA10, TSHZ1, TSLIG1, TSLIG3A, TSN, TSPAN3, TSPEAR-AS2, TSPOAP1, TSPYL4, TSR1, TSR2, TSR3, TSSC4, TTC21A, TTC23,
TTC23L, TTC3, TTC31, TTC32, TTC39C, TTC41P, TTI1, TTI2, TTLL11, TTLL4, TUBA1C, TUBA4A, TUBA4B, TUBG2, TUFM, TUG1, TUT1, TXLNG, TXN, TXNDC16, TXNDC9, TXNIP, TXNL1, TXNL4B, TXNRD3,
TYSND1, TYW3, U2AF2, U2SURP, UBA1, UBA52, UBAP2, UBAP2L, UBC, UBE2A, UBE2B, UBE2C, UBE2D3, UBE2D4, UBE2G1, UBE2Q1, UBE2S, UBE4B, UBFD1, UBL4A, UBN1, UBQLN2, UBR1, UBR2, UBR3,
UBR4, UBR5, UBTD1, UBXN1, UBXN11, UBXN6, UCHL3, UCK2, UCKL1, UFC1, UFL1, UFM1, UGT1A6, ULK1, ULK3, UNC79, UNG, UNK, UPF2, UPP1, UQCC3, UQCC5, UQCC6, UQCR11, UQCRB,
UQCRC2, UQCRH, URGCP, UROD, USF2, USF3, USO1, USP12, USP14, USP16, USP2, USP22, USP28, USP3, USP30, USP31, USP36, USP44, USP47, USP48, USP49, USP9X, USPL1, UTP11, UTP15,
UTP18, UTP20, UTP25, UTP6, UVRAG, UVSSA, VAC14, VAPA, VCP, VCPIP1, VCPKMT, VEZT, VGF, VIPAS39, VMA12, VMA22, VPS11, VPS13C, VPS16, VPS18, VPS26A, VPS26C, VPS29, VPS33A, VPS35,
VPS36, VPS37B, VPS37C, VPS41, VPS4B, VPS50, VPS8, VRK3, VSIG10L, VSTM1, VTA1, VTN, VTRNA1-1, VTRNA1-2, VTRNA1-3, WARS1, WARS2, WASF2, WASHC2A, WASHC2C, WASHC3, WASHC4, WASHC5, WASL, WBP2,
WBP2NL, WDHD1, WDR12, WDR17, WDR25, WDR36, WDR4, WDR43, WDR54, WDR6, WDR62, WDR7, WDR74, WDR75, WDR76, WDR77, WDR81, WDR82, WDR83OS, WDR89, WDR90, WDR91, WDSUB1, WEE1, WIPF1,
WIPF2, WIPI1, WRAP53, WSB2, WTAP, WWP2, XIST, XKR9, XPO1, XRCC1, XRCC3, XRCC6, XRRA1, XXYLT1, YAF2, YARS1, YBX1, YBX3, YEATS4, YIPF2, YIPF3, YIPF6, YJU2, YOD1, YPEL5,
YTHDF1, YTHDF3, YWHAB, YY1, ZBED3, ZBED8L, ZBTB1, ZBTB11, ZBTB17, ZBTB18, ZBTB21, ZBTB24, ZBTB25, ZBTB32, ZBTB37, ZBTB40, ZBTB44, ZBTB5, ZC2HC1A, ZC3H10, ZC3H11A, ZC3H18, ZC3H4, ZC3H7A, ZC3H8,
ZCCHC3, ZCCHC7, ZCWPW1, ZDHHC20, ZDHHC5, ZFAND1, ZFAND5, ZFAS1, ZFAT, ZFAT-AS1, ZFP36L2, ZFP91, ZFP91-CNTF, ZFR, ZFTRAF1, ZFYVE1, ZFYVE21, ZFYVE26, ZGPAT, ZKSCAN2, ZKSCAN3, ZKSCAN4, ZKSCAN5, ZMAT2, ZMAT3,
ZMIZ2, ZMYM2, ZMYM4, ZMYM6, ZMYND12, ZMYND8, ZNF121, ZNF138, ZNF141, ZNF142, ZNF146, ZNF148, ZNF17, ZNF180, ZNF181, ZNF195, ZNF202, ZNF207, ZNF230, ZNF24, ZNF253, ZNF263, ZNF267, ZNF271P, ZNF292,
ZNF3, ZNF304, ZNF318, ZNF322, ZNF324, ZNF324B, ZNF335, ZNF367, ZNF419, ZNF433, ZNF444, ZNF460, ZNF473, ZNF503, ZNF503-AS2, ZNF507, ZNF512, ZNF526, ZNF552, ZNF565, ZNF569, ZNF570, ZNF574, ZNF586, ZNF593,
ZNF639, ZNF669, ZNF670, ZNF670-ZNF695, ZNF688, ZNF691, ZNF706, ZNF746, ZNF747, ZNF764, ZNF775, ZNF778, ZNF782, ZNF785, ZNF789, ZNF799, ZNF814, ZNF815P, ZNF821, ZNF830, ZNF93, ZNFX1, ZNRF2, ZPBP2, ZRANB2,
ZRANB3, ZSCAN30, ZW10, ZZZ3

Gene list: NFE2
nuclear factor, erythroid 2.  (NCBI Entrez Gene Database, 4778)
Link: http://www.ncbi.nlm.nih.gov/gene/4778
